# cell wall macromolecule catabolic process

Organism: Dictyostelium discoideum
Source: Gene Ontology annotations
Aspect: biological process
Evidence codes: IEA electronic annotation

The chemical reactions and pathways resulting in the breakdown of macromolecules that form part of a cell wall.

Genes annotated directly: involved in, IEA (9):
cf45-1, DDB_G0274181, DDB_G0293492, cf50-1, DDB_G0293566, DDB_G0274291, DDB_G0276439, DDB_G0274831, cf50-2

Identifier: GO:0016998
Synonyms: cellular cell wall macromolecule breakdown; cellular cell wall macromolecule catabolic process; cellular cell wall macromolecule catabolism; cellular cell wall macromolecule degradation
Parent terms: is a macromolecule catabolic process; is a cell wall macromolecule metabolic process
